Organism: Caenorhabditis elegans
Source: Alliance of Genome Resources curated wild-type expression

Genes expressed here (3):
- egl-18 (Putative transcription factor egl-18): (Nematoda Life Stage, in situ reporter) PMID:11532911
- elt-6 (Transcription factor elt-6): (Nematoda Life Stage, in situ reporter) PMID:11532911
- hlh-2 (Helix-loop-helix protein hlh-2): (Nematoda Life Stage, immunohistochemistry) PMID:9187144

Structure: ABarpappp
embryonic cell
Identifier: WBbt:0006305
Parent terms: is a embryonic cell
